GIPC3
Homo sapiens, Harmonizome dataset Pathway Commons Protein-Protein Interactions

GIPC PDZ domain containing family, member 3. The protein encoded by this gene belongs to the GIPC family. Studies in mice suggest that this gene is required for postnatal maturation of the hair bundle and long-term survival of hair cells and spiral ganglion in the ear. Mutations in this gene are associated with autosomal recessive deafness. [provided by RefSeq, Dec 2011] (NCBI Entrez Gene Database, 126326)

Link: http://www.ncbi.nlm.nih.gov/gene/126326
Set type: interacting protein
Association: protein-protein associations from low-throughput or high-throughput protein-protein interaction data
Measurement: association by data aggregation

Genes (2):
FZD3, UBC
